# spicule socket cell

Organism: Caenorhabditis elegans
Source: Alliance of Genome Resources curated wild-type expression

socket cell of male spicule.

Genes expressed here (3):
- egl-17 (uncharacterized protein): (Nematoda Life Stage, in situ reporter) PMID:10373307
- cat-2 (Biopterin-dependent aromatic amino acid hydroxylase family profile domain-containing protein;Tyrosine 3-monooxygenase): (Nematoda Life Stage, in situ reporter) PMID:10572056
- ten-1 (EGF-like domain-containing protein;Teneurin-1;Tox-GHH domain-containing protein): (Nematoda Life Stage, in situ reporter) PMID:15936327

Further genes annotated to more specific terms (1):
- dbl-1 (Protein dbl-1)

Identifier: WBbt:0005309
Parent terms: is a socket cell; part of copulatory spicule
Child terms with annotated genes: SPsoL (1); SPsoR (1)
